# decreased monocyte cell number

Organism: Mus musculus
Source: Mouse Genome Informatics, Mammalian Phenotype annotations of single-gene genotypes

reduced count of the large, phagocytic mononuclear leukocytes produced in the vertebrate bone marrow and released into the blood

Genes whose perturbation gives this phenotype (80):
- Adgrf5 (adhesion G protein-coupled receptor F5): Adgrf5<tm1b(KOMP)Wtsi>/Adgrf5<tm1b(KOMP)Wtsi>
- Arhgap15 (Rho GTPase activating protein 15): Arhgap15<tm1Ehi>/Arhgap15<tm1Ehi> PMID:21551229
- Arid4a (AT-rich interaction domain 4A): Arid4a<tm1Alb>/Arid4a<tm1Alb> PMID:18728284
- Atf4 (activating transcription factor 4): Atf4<tm1(KOMP)Mbp>/Atf4<+>
- Atn1 (atrophin 1): Atn1<tm1b(EUCOMM)Wtsi>/Atn1<tm1b(EUCOMM)Wtsi>
- C1ql3 (C1q-like 3): C1ql3<em1(IMPC)H>/C1ql3<em1(IMPC)H>
- Ccr2 (C-C motif chemokine receptor 2): Ccr2<tm1.1Mpa>/Ccr2<tm1.1Mpa> PMID:22577176; Ccr2<em1(IMPC)H>/Ccr2<em1(IMPC)H>
- Ccr3 (C-C motif chemokine receptor 3): Ccr3<tm1Cge>/Ccr3<tm1Cge> PMID:17060636
- Cd177 (CD177 antigen): Cd177<tm1(KOMP)Vlcg>/Cd177<tm1(KOMP)Vlcg> PMID:25359465
- Cdkn1a (cyclin dependent kinase inhibitor 1A): Cdkn1a<tm1Tyj>/Cdkn1a<tm1Tyj> PMID:16651620
- Cebpa (CCAAT/enhancer binding protein alpha): Cebpa<tm8.1Nerl>/Cebpa<tm8.1Nerl> PMID:18394553
- Chd7 (chromodomain helicase DNA binding protein 7): Chd7<Whi>/Chd7<+> PMID:36232804; Chd7<tm2a(EUCOMM)Wtsi>/Chd7<+> PMID:36232804
- Clcn1 (chloride channel, voltage-sensitive 1): Clcn1<em1(IMPC)Mbp>/Clcn1<em1(IMPC)Mbp>
- Clec4e (C-type lectin domain family 4, member e): Clec4e<tm1.1Cfg>/Clec4e<tm1.1Cfg> PMID:18490740
- Clic5 (chloride intracellular channel 5): Clic5<jbg>/Clic5<jbg> PMID:20357015
- Cnn2 (calponin 2): Cnn2<tm1Jin>/Cnn2<tm1Jin> PMID:18617524; Cnn2<tm1.2Jin>/Cnn2<tm1.2Jin> PMID:18617524
- Coro1a (coronin, actin binding protein 1A): Coro1a<tm1Jpie>/Coro1a<tm1Jpie> PMID:18345003
- Csf1 (colony stimulating factor 1 (macrophage)): Csf1<op>/Csf1<op> PMID:7130905; Csf1<tm1.2Sabw>/Csf1<tm1.2Sabw> PMID:21958845
- Csf1r (colony stimulating factor 1 receptor): Csf1r<tm1Ers>/Csf1r<tm1Ers> PMID:11756160
- Csf3 (colony stimulating factor 3 (granulocyte)): Csf3<tm1Ard>/Csf3<tm1Ard> PMID:7521686
- Csf3r (colony stimulating factor 3 receptor): Csf3r<tm1Link>/Csf3r<tm1Link> PMID:8934575
- Cx3cl1 (C-X3-C motif chemokine ligand 1): Cx3cl1<tm1Lira>/Cx3cl1<tm1Lira> PMID:18971423
- Cx3cr1 (C-X3-C motif chemokine receptor 1): Cx3cr1<tm1Litt>/Cx3cr1<tm1Litt> PMID:18971423
- Elmod1 (ELMO/CED-12 domain containing 1): Elmod1<tm1b(EUCOMM)Hmgu>/Elmod1<tm1b(EUCOMM)Hmgu>
- Fabp1 (fatty acid binding protein 1, liver): Fabp1<tm1b(EUCOMM)Hmgu>/Fabp1<tm1b(EUCOMM)Hmgu>
- Fbxo36 (F-box protein 36): Fbxo36<tm1b(KOMP)Wtsi>/Fbxo36<tm1b(KOMP)Wtsi>
- Flt3l (FMS-like tyrosine kinase 3 ligand): Flt3l<tm1Imx>/Flt3l<tm1Imx> PMID:22615130
- Galnt3 (polypeptide N-acetylgalactosaminyltransferase 3): Galnt3<tm1.1Cfg>/Galnt3<tm1.1Cfg> PMID:23118208
- Glra2 (glycine receptor, alpha 2 subunit): Glra2<tm1b(KOMP)Wtsi>/Y
- Gnmt (glycine N-methyltransferase): Gnmt<tm1Ymac>/Gnmt<tm1Ymac> PMID:17937387
- Gpr68 (G protein-coupled receptor 68): Gpr68<tm1Yaxu>/Gpr68<tm1Yaxu> PMID:19479052
- Gpsm3 (G-protein signalling modulator 3 (AGS3-like, C. elegans)): Gpsm3<Gt(IST12408A1)Tigm>/Gpsm3<Gt(IST12408A1)Tigm> PMID:23280397
- Grp (gastrin releasing peptide): Grp<em1(IMPC)H>/Grp<em1(IMPC)H>
- Hbs1l (Hbs1-like (S. cerevisiae)): Hbs1l<tm1a(KOMP)Wtsi>/Hbs1l<tm1a(KOMP)Wtsi>
- Hmox2 (heme oxygenase 2): Hmox2<tm1b(EUCOMM)Hmgu>/Hmox2<tm1b(EUCOMM)Hmgu>
- Ifnb1 (interferon beta 1, fibroblast): Ifnb1<tm1Acgp>/Ifnb1<tm1Acgp> PMID:14597717
- Irf8 (interferon regulatory factor 8): Irf8<M1Btlr>/Irf8<M1Btlr> PMID:21045126
- Itga4 (integrin alpha 4): Itga4<tm1Mgin>/Itga4<tm1Mgin> PMID:16470243
- Itgae (integrin alpha E, epithelial-associated): Itgae<tm1b(EUCOMM)Wtsi>/Itgae<tm1b(EUCOMM)Wtsi>
- Kiss1r (KISS1 receptor): Kiss1r<tm1.1Lex>/Kiss1r<tm1.1Lex> PMID:22067321
- Ldlrad4 (low density lipoprotein receptor class A domain containing 4): Ldlrad4<tm1b(EUCOMM)Wtsi>/Ldlrad4<tm1b(EUCOMM)Wtsi>
- Lgals3 (lectin, galactose binding, soluble 3): Lgals3<tm1Ftl>/Lgals3<tm1Ftl> PMID:10702423
- Lmbr1l (limb region 1 like): Lmbr1l<em1Btlr>/Lmbr1l<em1Btlr> PMID:31073040
- Lmo2 (LIM domain only 2): Lmo2<tm2(cre)Thr>/Lmo2<+> PMID:19966810
- Lta (lymphotoxin A): Lta<tm1.1(KOMP)Vlcg>/Lta<tm1.1(KOMP)Vlcg>
- Ly6a (lymphocyte antigen 6 family member A): Ly6a<tm1Pmf>/Ly6a<tm1Pmf> PMID:12393491
- Mfap2 (microfibrillar-associated protein 2): Mfap2<tm1Mech>/Mfap2<tm1Mech> PMID:23963447
- Micu1 (mitochondrial calcium uptake 1): Micu1<tm1bNarl>/Micu1<+>
- Mir142 (microRNA 142): Mir142<tm1.1Sbel>/Mir142<tm1.1Sbel> PMID:26327117
- Mir146 (microRNA 146): Mir146<tm1.1Bal>/Mir146<tm1.1Bal> PMID:21576471; Mir146<tm2.1Bal>/Mir146<tm2.1Bal> PMID:21555486
- Mslnl (mesothelin-like): Mslnl<tm1b(EUCOMM)Wtsi>/Mslnl<tm1b(EUCOMM)Wtsi>
- Mtor (mechanistic target of rapamycin kinase): Mtor<tm1Lgm>/Mtor<tm1Lgm> PMID:21079150
- Myd88 (myeloid differentiation primary response gene 88): Myd88<tm1.1Defr>/Myd88<tm1.1Defr> PMID:26136579
- Nras (Nras proto-oncogene, GTPase): Nras<tm1.1Emfu>/Nras<tm1.1Emfu> PMID:22876308
- Pdia6 (protein disulfide isomerase associated 6): Pdia6<em1Btlr>/Pdia6<m1Btlr> PMID:31985756
- Pkn1 (protein kinase N1): Pkn1<tm1b(KOMP)Wtsi>/Pkn1<tm1b(KOMP)Wtsi>
- Prss27 (serine protease 27): Prss27<tm1.1(NCOM)Mfgc>/Prss27<tm1.1(NCOM)Mfgc>
- Pycr2 (pyrroline-5-carboxylate reductase family, member 2): Pycr2<tm1a(EUCOMM)Wtsi>/Pycr2<tm1a(EUCOMM)Wtsi>
- Qpctl (glutaminyl-peptide cyclotransferase-like): Qpctl<tm1.1Gne>/Qpctl<tm1.1Gne> PMID:35314846
- Rag2 (recombination activating gene 2): Rag2<tm1Libo>/Rag2<tm1Libo> PMID:12871643
- Rbm7 (RNA binding motif protein 7): Rbm7<em1Aki>/Rbm7<em1Aki> PMID:32187520
- Rel (Rel proto-oncogene, NFKB subunit): Rel<tm1b(EUCOMM)Wtsi>/Rel<tm1b(EUCOMM)Wtsi>
- Scarb2 (scavenger receptor class B, member 2): Scarb2<em2(IMPC)Tcp>/Scarb2<em2(IMPC)Tcp>
- Sell (selectin, lymphocyte): Sell<tm2Hyn>/Sell<tm2Hyn> PMID:10500197
- Serpinb2 (serine (or cysteine) peptidase inhibitor, clade B, member 2): Serpinb2<tm1Dgi>/Serpinb2<tm1Dgi> PMID:9892694; Serpinb2<tm2Dgi>/Serpinb2<tm2Dgi> PMID:9892694
- Slfn2 (schlafen 2): Slfn2<m1Btlr>/Slfn2<m1Btlr> PMID:20190759
- Snrnp40 (small nuclear ribonucleoprotein 40 (U5)): Snrnp40<em1Btlr>/Snrnp40<swp> PMID:31427773
- Son (Son DNA binding protein): Son<em1.1Bcgen>/Son<+> PMID:38290089
- Sorbs1 (sorbin and SH3 domain containing 1): Sorbs1<tm1Krc>/Sorbs1<tm1Krc> PMID:17351624
- Spns2 (SPNS lysolipid transporter 2, sphingosine-1-phosphate): Spns2<tm1Tni>/Spns2<tm1Tni> PMID:22723910
- Stk26 (serine/threonine kinase 26): Stk26<tm1b(EUCOMM)Hmgu>/Stk26<tm1b(EUCOMM)Hmgu>
- Susd6 (sushi domain containing 6): Susd6<tm1b(KOMP)Wtsi>/Susd6<tm1b(KOMP)Wtsi>
- Synj1 (synaptojanin 1): Synj1<tm1b(EUCOMM)Wtsi>/Synj1<+>
- Tifab (TRAF-interacting protein with forkhead-associated domain, family member B): Tifab<tm1.1Dsta>/Tifab<tm1.1Dsta> PMID:26458771
- Tmem127 (transmembrane protein 127): Tmem127<tm1(KOMP)Wtsi>/Tmem127<tm1(KOMP)Wtsi>
- Tnfrsf1a (tumor necrosis factor receptor superfamily, member 1a): Tnfrsf1a<tm2b(EUCOMM)Wtsi>/Tnfrsf1a<tm2b(EUCOMM)Wtsi>
- Trap1 (TNF receptor-associated protein 1): Trap1<em1(IMPC)Mbp>/Trap1<em1(IMPC)Mbp>
- Trem1 (triggering receptor expressed on myeloid cells 1): Trem1<tm1.1Ahoru>/Trem1<tm1.1Ahoru> PMID:22719066
- Zfp574 (zinc finger protein 574): Zfp574<em1Btlr>/Zfp574<em1Btlr> PMID:39047044
- Zswim1 (zinc finger SWIM-type containing 1): Zswim1<tm1b(KOMP)Mbp>/Zswim1<tm1b(KOMP)Mbp>

Further genes annotated to more specific terms (7):
Duoxa2, Fam3d, Ifnar1, Morrbid, Nr4a1, Stim1, Ticam1

Identifier: MP:0000223
Synonyms: decreased monocyte count; decreased monocyte number; reduced monocyte cell number; reduced monocyte count
Parent terms: is a decreased leukocyte cell number; is a abnormal monocyte cell number
Child terms with annotated genes: decreased Ly6C high monocyte number (4); decreased Ly6C low monocyte number (6)
